GO term: DNA damage checkpoint signaling
Species: Candida parapsilosis CDC317
Database: Gene Ontology annotations
Description: A signal transduction process that contributes to a DNA damage checkpoint.
Identifier: GO:0000077
Synonyms: DNA damage checkpoint; signal transduction involved in DNA damage checkpoint
Parent terms: is a DNA integrity checkpoint signaling; is a signal transduction in response to DNA damage
Child terms with annotated genes: mitotic DNA damage checkpoint signaling (13)
Aspect: biological process
Evidence codes: IEA electronic annotation

Genes annotated directly (1):
- DDC1 (Ddc1p): acts upstream of or within, IEA

Further genes annotated to more specific terms (13):
- BMH1 (14-3-3 family protein)
- CDC28 (cyclin-dependent serine/threonine-protein kinase)
- CDC45 (DNA replication initiation factor)
- CDC7 (serine/threonine protein kinase)
- CPAR2_603660 (uncharacterized protein)
- GCN1 (Gcn1p)
- GCN2 (serine/threonine-protein kinase)
- HTA2 (histone H2A)
- MEC1 (protein kinase)
- MRE11 (MRX complex nuclease subunit)
- RAD50 (MRX complex DNA-binding subunit)
- RAD53 (serine/threonine/tyrosine protein kinase)
- TEL1 (DNA-binding protein kinase)
